Organism: Homo sapiens
Source: Harmonizome dataset DisGeNET Gene-Disease Associations
Set type: disease
Association: gene-disease associations curated from genetic association studies
Measurement: genetic association by data aggregation from genome-wide association and other genetic association studies

Genes (8):
- ACE (angiotensin I converting enzyme)
- KLK1 (kallikrein 1)
- OSR1 (odd-skipped related transcription factor 1)
- REN (renin)
- RET (ret proto-oncogene)
- ROBO2 (roundabout guidance receptor 2)
- TGFB1 (transforming growth factor beta 1)
- TNC (tenascin C)

Gene list: Primary Vesicoureteric Reflux
Link: https://www.disgenet.org/browser/0/1/0/C0403622
